microRNA set: GUCUUGC
Species: Rattus norvegicus
Database: miEAA, miRBase Seed family mature

microRNAs (1):
- rno-miR-431
